Compound: Methylmalonic acid
Species: Homo sapiens
Database: DSigDB
Evidence: PubChem bioassay activity

Targets (2):
- EHMT2 (euchromatic histone lysine methyltransferase 2): Potency 10.0 uM
- PADI4 (peptidyl arginine deiminase 4)
